KLF9 (KLF transcription factor 9)
Homo sapiens, ChEA3, GTEx co-expression library

Content: the 300 genes whose expression follows the factor's most closely across GTEx samples

Co-expressed genes (300):
ZBTB8A, ZBTB16, HIPK3, ZFAND5, RBMS3, FOXO3, DENND6A, TSC22D3, FOXO1, AASS, USP53, TACC1, TNS2, SOX13, FBXL3, SMAD4, PIK3R1, CALCOCO2, SAMHD1, PIK3CA, SH3D19, MKLN1, CRTC3, LAMA2, FKBP5,
PER1, EVA1C, TIMP3, LATS2, CAPN7, SERPING1, KLF15, PARD3B, LIFR, ZNF791, TGFBR3, PTPRG, ADAMTS9-AS2, VIT, ARID5B, CEBPD, ZNF343, PODN, CBLB, SETBP1, ARHGAP10, ZFHX3, KANSL1L, ABCA6, ARHGAP6,
MED13L, LHFPL6, HSPG2, RAI2, SPRY2, NEDD9, RNF217, AFF1, ESYT2, UACA, ANGPTL1, ERCC6L2, PAFAH1B3, SUN2, ARL13B, CHRDL1, FHIP2A, PRXL2C, ZKSCAN8, ATOH8, UBR1, MAMDC2, PTPN12, ADCY3, TLDC2,
FTX, FIBIN, TCF7L1, STARD13, MOCS1, PHC3, RHBDF1, NID1, C1S, SBDS, LAMC1-AS1, EBF2, ATF7, MTR, LSM4, SESTD1, EIPR1, PDGFRL, PCDHB12, IGFBP6, ROCK2, RPGR, PLSCR4, PLPP1, WWTR1,
TGFBR2, UGGT2, EVC2, PEAR1, CLIC4, TTC21B, NACC1, SEC24B, OTUB1, MBNL1, RBMS2, ZC3H7A, KLF6, GJA4, SLC12A4, ARRDC2, GINM1, UNC119, FERMT2, DMD, ABCA9, FBXL19, UBE2Q2P1, CYP4B1, NUDT16L1,
COL4A2-AS1, GSN, SUGP1, PDK4, UTRN, SAV1, TMEM109, CYBRD1, PIK3R2, SBDSP1, IMMP2L, BNIP2, TOB2, BRI3BP, EML2, ARHGAP42, STXBP4, GALNT15, DNAJC5, PTPA, ARNT, HIF3A, EPC2, PNRC1, PRKAA1,
ANO6, H2AX, DIAPH2, FIBP, PDZRN4, COPE, RAMP2-AS1, FOXJ2, MAP4K3, STON1, CASKIN2, KLF7, STYXL1, RHOB, EPS8, C19orf25, EBF1, JADE1, SPSB1, STAG1, GARRE1, CAVIN1, ATP6V1F, TTC28, PSME3IP1,
ROCK1, KLHL29, AFAP1L1, LINC02242, FIGN, CINP, APBB2, TEAD1, DDX41, SPEN, CWF19L2, MYO1C, DICER1, DEPP1, MFAP5, AFF4, AHNAK, FER, SCN7A, CAV2, SFXN1, TMTC1, CCDC50, ARPC5L, MEF2D,
COPZ2, DOLPP1, GGT5, PTPRM, ASH1L, ZNF136, SLC19A2, SNX13, MAP7D3, HECTD2, JPT1, ZNF639, WDR70, GPX3, KCTD9, ABL1, MLST8, DCUN1D3, FBXL7, ATL3, SETD7, BMPR1A, FOXJ3, SAPCD2, VEZF1,
MAP2K2, ERRFI1, ZNF34, UBE2Q1, MAFF, ST7-AS1, SBSPON, STK3, STOM, EOGT, LDLRAD2, PHLDB2, SEMA4C, A4GALT, KATNB1, KLHL20, TBC1D15, CSPG4, TMEM170A, ZNF354C, ZBTB10, SENP6, COL4A2, YPEL2, SENP7,
FNDC10, CNTLN, VPS9D1, SIAH1, NGDN, SSNA1, ATP5IF1, HYKK, GTF2IRD2B, ENY2, MMGT1, RABIF, GLUL, TLE1, CHMP1A, PHF2, LINC00924, TNS1, AP1S1, APOLD1, SNX9, SOX17, TEDC2, TSTD2, RRAS,
FGD5, CEP250, FADS3, NFIC, OSTM1, ACKR2, SYF2, MIEN1, SHPRH, ARHGAP29, CRTAP, DESI1, OSBPL9, CRISPLD2, RNF187, ACKR3, IL6ST, LINC01028, MRPL28, FAM110D, GON4L, WIPF2, KANK2, RICTOR, RBPMS
